Piebald skin depigmentation
Homo sapiens, Human Phenotype Ontology gene annotations

Congenital large depigmented (white) macule of irergular rhomboid shape. Piebald skin depigmentation generally presents with multiple such macules in the affected individual. There may be smaller (5-15mm), discrete, skin-colored and hyperpigmented macules interspersed within the depigmented macules.

Identifier: HP:0007544
Synonyms: Piebaldism
Parent terms: is a Hypopigmentation of the skin

Genes with this phenotype in their diseases (2):
- KIT (KIT proto-oncogene, receptor tyrosine kinase): Piebaldism (ORPHA:2884, very frequent); piebaldism (OMIM:172800)
- SNAI2 (snail family transcriptional repressor 2): Piebaldism (ORPHA:2884, very frequent)
